Organism: Homo sapiens
Source: Rat Genome Database disease ontology annotations
Evidence codes: IAGP association of genotype and phenotype

Genes annotated directly (1):
- MSH6 (mutS homolog 6): IAGP from ClinVar

Disease: cerebellar medulloblastoma
A cerebellum cancer that begins in the lower part of the brain on the floor of the skull.
Identifier: DOID:0060104
Parent terms: is a medulloblastoma; is a cerebellum cancer
